Phenotype: Telangiectasia of the skin
Species: Homo sapiens
Database: Human Phenotype Ontology gene annotations
Description: Presence of small, permanently dilated blood vessels near the surface of the skin, visible as small focal red lesions.
Identifier: HP:0100585
Synonyms: Teleangiectasia of the skin
Parent terms: is a Telangiectasia
Child terms with annotated genes: Fingerpad telangiectases (2); Facial telangiectasia (17); Telangiectasia of extensor surfaces (1); Spider hemangioma (5); Palmar telangiectasia (7); Plantar telangiectasia (1)

Genes with this phenotype in their diseases (61):
- ARL6IP6 (ARF like GTPase 6 interacting protein 6): Cutis marmorata telangiectatica congenita (ORPHA:1556, frequent)
- GDF2 (growth differentiation factor 2): Hereditary hemorrhagic telangiectasia (ORPHA:774, very frequent)
- ERCC3 (ERCC excision repair 3, TFIIH core complex helicase subunit): Xeroderma pigmentosum (ORPHA:910, very frequent)
- RTEL1 (regulator of telomere elongation helicase 1): Dyskeratosis congenita (ORPHA:1775, frequent)
- NHP2 (NHP2 ribonucleoprotein): Dyskeratosis congenita (ORPHA:1775, frequent)
- KIAA0319L (KIAA0319 like): Limited cutaneous systemic sclerosis (ORPHA:220402, frequent)
- TERC (telomerase RNA component): Dyskeratosis congenita (ORPHA:1775, frequent)
- ERCC2 (ERCC excision repair 2, TFIIH core complex helicase subunit): Xeroderma pigmentosum (ORPHA:910, very frequent)
- COL3A1 (collagen type III alpha 1 chain): Acrogeria (ORPHA:2500, frequent)
- IL7 (interleukin 7): Inherited epidermodysplasia verruciformis (ORPHA:302, occasional)
- XPC (XPC complex subunit, DNA damage recognition and repair factor): Xeroderma pigmentosum (ORPHA:910, very frequent)
- ABCC6 (ATP binding cassette subfamily C member 6): Pseudoxanthoma elasticum (ORPHA:758, occasional)
- TERT (telomerase reverse transcriptase): Dyskeratosis congenita (ORPHA:1775, frequent)
- FERMT1 (FERM domain containing kindlin 1): Kindler syndrome (OMIM:173650, 9/11)
- IARS2 (isoleucyl-tRNA synthetase 2, mitochondrial): cataract-growth hormone deficiency-sensory neuropathy-sensorineural hearing loss-skeletal dysplasia syndrome (OMIM:616007, 1/1)
- ENG (endoglin): Hereditary hemorrhagic telangiectasia (ORPHA:774, very frequent); telangiectasia, hereditary hemorrhagic, type 1 (OMIM:187300, 2/2)
- WRN (WRN RecQ like helicase): Werner syndrome (ORPHA:902, frequent)
- ERCC5 (ERCC excision repair 5, endonuclease): Xeroderma pigmentosum (ORPHA:910, very frequent)
- TINF2 (TERF1 interacting nuclear factor 2): Dyskeratosis congenita (ORPHA:1775, frequent)
- NF1 (neurofibromin 1): 17q11 microdeletion syndrome (ORPHA:97685, frequent)
- PPP2R5C (protein phosphatase 2 regulatory subunit B'gamma): Houge-Janssens syndrome 4 (OMIM:621185, 1/23)
- ENPP1 (ectonucleotide pyrophosphatase/phosphodiesterase 1): Pseudoxanthoma elasticum (ORPHA:758, occasional)
- PARN (poly(A)-specific ribonuclease): Dyskeratosis congenita (ORPHA:1775, frequent)
- ACD (ACD shelterin complex subunit and telomerase recruitment factor): Dyskeratosis congenita (ORPHA:1775, frequent)
- ACVRL1 (activin A receptor like type 1): Hereditary hemorrhagic telangiectasia (ORPHA:774, very frequent)
- LIG4 (DNA ligase 4): LIG4 syndrome (ORPHA:99812, occasional)
- TMC6 (transmembrane channel like 6): Inherited epidermodysplasia verruciformis (ORPHA:302, occasional)
- NPM1 (nucleophosmin 1): Dyskeratosis congenita (ORPHA:1775, frequent)
- CCR6 (C-C motif chemokine receptor 6): Limited cutaneous systemic sclerosis (ORPHA:220402, frequent); Diffuse cutaneous systemic sclerosis (ORPHA:220393, frequent)
- ATM (ATM serine/threonine kinase): Ataxia-telangiectasia (ORPHA:100, very frequent)
- SLC2A10 (solute carrier family 2 member 10): Arterial tortuosity syndrome (ORPHA:3342, very frequent)
- GNA11 (G protein subunit alpha 11): Cutis marmorata telangiectatica congenita (ORPHA:1556, frequent)
- XPA (XPA, DNA damage recognition and repair factor): Xeroderma pigmentosum (ORPHA:910, very frequent)
- WRAP53 (WD repeat containing antisense to TP53): Dyskeratosis congenita (ORPHA:1775, frequent)
- KIT (KIT proto-oncogene, receptor tyrosine kinase): Cutaneous mastocytoma (ORPHA:79455, occasional)
- ERCC4 (ERCC excision repair 4, endonuclease catalytic subunit): Xeroderma pigmentosum (ORPHA:910, very frequent)
- CIB1 (calcium and integrin binding 1): Inherited epidermodysplasia verruciformis (ORPHA:302, occasional)
- DDB2 (damage specific DNA binding protein 2): Xeroderma pigmentosum (ORPHA:910, very frequent)
- PORCN (porcupine O-acyltransferase): Focal dermal hypoplasia (ORPHA:2092, frequent)
- HLA-DRB1 (major histocompatibility complex, class II, DR beta 1): Limited cutaneous systemic sclerosis (ORPHA:220402, frequent); Diffuse cutaneous systemic sclerosis (ORPHA:220393, frequent)
- PIK3CA (phosphatidylinositol-4,5-bisphosphate 3-kinase catalytic subunit alpha): Hemihyperplasia-multiple lipomatosis syndrome (ORPHA:276280, occasional); Megalencephaly-capillary malformation-polymicrogyria syndrome (ORPHA:60040, very frequent)
- IRF5 (interferon regulatory factor 5): Limited cutaneous systemic sclerosis (ORPHA:220402, frequent); Diffuse cutaneous systemic sclerosis (ORPHA:220393, frequent)
- ANTXR2 (ANTXR cell adhesion molecule 2): Infantile systemic hyalinosis (ORPHA:2176, very frequent)
- TYMS (thymidylate synthetase): Dyskeratosis congenita (ORPHA:1775, frequent)
- PCNA (proliferating cell nuclear antigen): PCNA-related progressive neurodegenerative photosensitivity syndrome (ORPHA:438134, very frequent)
- DKC1 (dyskerin pseudouridine synthase 1): Dyskeratosis congenita (ORPHA:1775, frequent)
- CCN2 (cellular communication network factor 2): Limited cutaneous systemic sclerosis (ORPHA:220402, frequent); Diffuse cutaneous systemic sclerosis (ORPHA:220393, frequent)
- LMNA (lamin A/C): dilated cardiomyopathy-hypergonadotropic hypogonadism syndrome (OMIM:212112, 1/1); Atypical Werner syndrome (ORPHA:79474, very frequent)
- GLA (galactosidase alpha): Fabry disease (ORPHA:324, very frequent)
- LBR (lamin B receptor): Reynolds syndrome (ORPHA:779, frequent)
- GUK1 (guanylate kinase 1): mitochondrial DNA depletion syndrome-21 (OMIM:621071, 1/3)
- CAV1 (caveolin 1): Limited cutaneous systemic sclerosis (ORPHA:220402, frequent); Diffuse cutaneous systemic sclerosis (ORPHA:220393, frequent)
- CYLD (CYLD lysine 63 deubiquitinase): Familial multiple trichoepithelioma (ORPHA:867, frequent); Familial cylindromatosis (ORPHA:211, very frequent)
- USB1 (U6 snRNA biogenesis phosphodiesterase 1): Dyskeratosis congenita (ORPHA:1775, frequent)
- NAGA (alpha-N-acetylgalactosaminidase): Alpha-N-acetylgalactosaminidase deficiency type 2 (ORPHA:79280, very frequent); Alpha-N-acetylgalactosaminidase deficiency type 1 (ORPHA:79279, frequent)
- POLD1 (DNA polymerase delta 1, catalytic subunit): mandibular hypoplasia-deafness-progeroid syndrome (OMIM:615381, 4/4)
- CTC1 (CST telomere replication complex component 1): Dyskeratosis congenita (ORPHA:1775, frequent)
- ELMO2 (engulfment and cell motility 2): Ramon syndrome (ORPHA:3019, occasional)
- NOP10 (NOP10 ribonucleoprotein): Dyskeratosis congenita (ORPHA:1775, frequent)
- SMAD4 (SMAD family member 4): Hereditary hemorrhagic telangiectasia (ORPHA:774, very frequent)
- TMC8 (transmembrane channel like 8): Inherited epidermodysplasia verruciformis (ORPHA:302, occasional)

Genes in whose patients this phenotype was looked for and not seen (1):
- NBN (nibrin): Nijmegen breakage syndrome (OMIM:251260, 0/1)

Further genes annotated to more specific terms (20):
- ARPC4 (actin related protein 2/3 complex subunit 4)
- ARX (aristaless related homeobox)
- ATR (ATR checkpoint kinase)
- ATRX (ATRX chromatin remodeler)
- BLM (BLM RecQ like helicase)
- CAST (calpastatin)
- GNPTAB (N-acetylglucosamine-1-phosphate transferase subunits alpha and beta)
- GPR35 (G protein-coupled receptor 35)
- MST1 (macrophage stimulating 1)
- OSBPL2 (oxysterol binding protein like 2)
- POLE (DNA polymerase epsilon, catalytic subunit)
- SDHD (succinate dehydrogenase complex subunit D)
- SEMA4D (semaphorin 4D)
- SLC29A3 (solute carrier family 29 member 3)
- SLC37A4 (solute carrier family 37 member 4)
- SOX18 (SRY-box transcription factor 18)
- TCF4 (transcription factor 4)
- TTI1 (TELO2 interacting protein 1)
- VPS53 (VPS53 subunit of GARP complex)
- WNT10A (Wnt family member 10A)
